Organism: Homo sapiens
Source: Harmonizome dataset dbGAP Gene-Trait Associations
Set type: trait
Association: gene-trait associations curated from genetic association studies
Measurement: genetic association by data aggregation from genome-wide association and other genetic association studies

Genes (7):
- FAM13A (family with sequence similarity 13 member A)
- HYKK (hydroxylysine kinase)
- RAB4B (RAB4B, member RAS oncogene family)
- IREB2 (iron responsive element binding protein 2)
- CDYL (chromodomain Y like)
- PLCE1 (phospholipase C epsilon 1)
- ANXA5 (annexin A5)

Gene list: Pulmonary Disease, Chronic Obstructive
